# peptide:proton symporter activity

Organism: Homo sapiens
Source: Harmonizome dataset GO Molecular Function Annotations 2015
Set type: molecular function

Catalysis of the transfer of a solute or solutes from one side of a membrane to the other according to the reaction: peptide(out) + H+(out) = peptide(in) + H+(in). Catalysis of the transfer of a peptide from one side of a membrane to the other, up its concentration gradient. The transporter binds the solute and undergoes a series of conformational changes. Transport works equally well in either direction and is driven by hydrogen ion movement. (Gene Ontology, GO_0015333)

Genes (2):
SLC15A1 SLC15A2

Link: http://amigo.geneontology.org/amigo/term/GO:0015333
